nucleotide-binding domain, leucine rich repeat containing receptor signaling pathway
Sus scrofa, Gene Ontology annotations

The series of molecular signals initiated by a ligand binding to a nucleotide-binding domain, leucine rich repeat containing receptor (NLR), and ending with the regulation of a downstream cellular process. NLRs are cytoplasmic receptors defined by their tripartite domain architecture that contains: a variable C-terminus, a middle nucleotide-binding domain, and a LRR domain that is variable in the repeats composition and number.

Identifier: GO:0035872
Synonyms: NLR signaling pathway; nucleotide-binding domain leucine-rich repeat containing receptor signaling pathway; nucleotide-binding domain, leucine rich repeat containing receptor signal transduction; nucleotide-binding domain, leucine rich repeat containing receptor signal transduction pathway; nucleotide-binding domain, leucine rich repeat containing receptor signalling pathway
Parent terms: is a cytoplasmic pattern recognition receptor signaling pathway
Child terms with annotated genes: nucleotide-binding oligomerization domain containing 1 signaling pathway (2); nucleotide-binding oligomerization domain containing 2 signaling pathway (6)
Aspect: biological process
Evidence codes: IEA electronic annotation

Genes annotated directly (1):
- RNF34 (ring finger protein 34): involved in, IEA

Further genes annotated to more specific terms (6):
LACC1, XIAP, IRF5, RIPK2, INAVA, OTULIN
